Regulator: mmu-miR-542-5p
Species: Mus musculus
Database: RegNetwork

Targets (102):
Irx5, Acbd4, Ldb2, A830073O21Rik, Mrpl42, Rfx1, Chrm3, Rps6ka1, Ache, Pnma3, Med1, Mink1, Dph1, Rpp25, Stc2, Pate4, Catsper4, Tgfa, Abcc5, Ccdc32, Ank3, Vps37d, Edaradd, Inpp5a, Rnf185,
Ift74, Csnk2a2, Vdac1, Tnc, Numbl, Psg27, Fezf1, Tbl1xr1, Pak4, Ccdc178, Prkcq, Senp2, Clip1, Socs2, Abcf3, Dlx3, Elk1, Cyp2s1, Mrfap1, Adgrl1, Ccdc60, Sbk1, Rell2, Il22, Adamts12,
Pitx3, Nfkb2, Vps25, Dedd2, Barhl2, Ppp1r14b, Trpm8, Rasgrf1, Adamtsl5, Rce1, Copz1, Pcsk5, Dclk2, Efr3a, Ap1s2, Zfp827, Cd6, Dpp8, Stmn1, Notch4, Manf, Zzz3, Lgals4, Ccz1, Gpsm3,
AU022751, Psmd5, Ctsk, Adprh, Krt17, Usp48, Ino80e, Ptpru, Rcc2, Atl2, Ifng, Ctsa, Ibtk, Ric8b, Fam13b, Adissp, AF529169, Itga6, Fbxo42, C1galt1, Magi1, Ablim2, Abhd14b, Cdk8, Vta1,
Gstcd, Rbfox1
